Organism: Homo sapiens
Source: Probes & Drugs

Targets (7):
- ALDH1A1 (aldehyde dehydrogenase 1 family member A1): biochemical pActivity 5.5
- AMPC: biochemical pActivity 4.45
- HSP90AA1 (heat shock protein 90 alpha family class A member 1): biochemical pActivity 5.52
- MAPT (microtubule associated protein tau): biochemical pActivity 4.7
- PF3D7_1443900: biochemical pActivity 5.34
- TGR: biochemical pActivity 4.25
- TIMM10 (translocase of inner mitochondrial membrane 10): biochemical pActivity 4.26

Compound: PD228570
